response to dsRNA
Bos taurus, Gene Ontology annotations

Any process that results in a change in state or activity of a cell or an organism (in terms of movement, secretion, enzyme production, gene expression, etc.) as a result of a double-stranded RNA stimulus.

Identifier: GO:0043331
Synonyms: response to double-stranded RNA
Parent terms: is a response to nitrogen compound
Child terms with annotated genes: response to exogenous dsRNA (40); cellular response to dsRNA (17)
Aspect: biological process
Evidence codes: IBA biological aspect of ancestor; IEA electronic annotation

Genes annotated directly (2):
- PMAIP1 (phorbol-12-myristate-13-acetate-induced protein 1): involved in, IEA
- TLR3 (toll like receptor 3): involved in, IBA

Further genes annotated to more specific terms (42):
A0A3Q1LPD3 CGAS DHX9 IFIH1 IFN-TAU IFN-tau-c1 IFNAA IFNAB IFNAC IFNAD IFNAG IFNAH IFNB1 IFNB2 IFNB3 IFNE IFNK IFNT2 IFNT3 IFNW1 INFAF IRAK3 LOC100139670 LOC112441471 LOC112445660
LOC112447878 LOC132345931 LOC523244 LOC523509 LOC525550 LOC618947 LOC781948 LOC783912 LOC784525 MUL1 P07348 PDE12 PQBP1 RIGI STING1 TICAM1 ZC3HAV1
